Transcription factor: Bcl6 (B cell leukemia/lymphoma 6)
Species: Mus musculus
Database: DoRothEA
Confidence scale: A (highest, curated) to E (lowest, predicted from motifs or co-expression)

Confidence C, negative mode of regulation (45):
Ank3, Arhgap26, Arid5b, Brd4, Cabin1, Cbfa2t3, Ccnd2, Ccnd3, Cflar, Dennd3, Dusp22, Eipr1, Foxo3, Gfod1, Gmds, Gpcpd1, Hdac4, Hdac7, Il4ra, Irf4, Jade1, Ldlr, Litaf, Lpp, Map3k8,
Mapkapk3, Ncoa7, Osbpl10, Plcg2, Prdm1, Rhoq, Rnf213, Sema4b, Sla, St3gal1, Syne2, Sypl1, Tcf3, Tle3, Tnk2, Tns3, Tpm4, Ubald2, Umodl1, Zfat
